Organism: Macaca mulatta
Source: Gene Ontology annotations
Aspect: molecular function
Evidence codes: IEA electronic annotation

Genes annotated directly (2):
- TOP3A: enables, IEA
- TOP3B: enables, IEA

Further genes annotated to more specific terms (5):
- SPO11 (SPO11 initiator of meiotic double strand breaks)
- TOP1
- TOP1MT
- TOP2A
- TOP2B

GO term: DNA topoisomerase activity
Catalysis of the transient cleavage and passage of individual DNA strands or double helices through one another, resulting a topological transformation in double-stranded DNA.
Identifier: GO:0003916
Parent terms: is a nucleic acid conformation isomerase activity; is a catalytic activity, acting on DNA
Child terms with annotated genes: DNA topoisomerase type I (single strand cut, ATP-independent) activity (4); DNA topoisomerase type II (double strand cut, ATP-hydrolyzing) activity (3)
